GO term: lysophosphatidic acid phosphatase activity
Species: Xenopus tropicalis
Database: Gene Ontology annotations
Description: Catalysis of the reaction: lysophosphatidic acid + H2O = phosphate + monoacylglycerol.
Identifier: GO:0052642
Synonyms: 1-acyl-sn-glycerol 3-phosphatase activity; 2-lysophosphatidate phosphatase activity; LPA phosphatase activity; lysophosphatidate phosphatase activity
Parent terms: is a phosphatase activity
Aspect: molecular function
Evidence codes: IBA biological aspect of ancestor; IEA electronic annotation; ISS sequence or structural similarity

Genes annotated directly (2):
- acp6 (acid phosphatase 6, lysophosphatidic): enables, IBA
- plpp1 (phospholipid phosphatase 1): enables, IEA

Shown not to apply (1):
- plppr1 (phospholipid phosphatase related 1): enables, ISS
